Organism: Homo sapiens
Source: miEAA, miRTarBase mature

microRNAs (27):
hsa-miR-1255a, hsa-miR-1255b-5p, hsa-miR-129-5p, hsa-miR-219a-1-3p, hsa-miR-3174, hsa-miR-335-5p, hsa-miR-3976, hsa-miR-432-3p, hsa-miR-4510, hsa-miR-4693-3p, hsa-miR-496, hsa-miR-5004-3p, hsa-miR-5192, hsa-miR-5586-3p, hsa-miR-571, hsa-miR-6127, hsa-miR-6129, hsa-miR-6130, hsa-miR-6133, hsa-miR-6731-5p, hsa-miR-6744-5p, hsa-miR-6758-5p, hsa-miR-6760-5p, hsa-miR-6856-5p, hsa-miR-6873-5p,
hsa-miR-7850-5p, hsa-miR-8085

microRNA set: NKAIN1
